# ZNF25 (zinc finger protein 25)

Organism: Homo sapiens
Source: ChEA3 tissue library, cervix
Content: genes co-expressed with the factor in samples of this tissue

Co-expressed genes (300):
L3MBTL3, PRDM8, GSPT2, ARMCX1, PDPN, EVC2, RNF11, RIN2, MMP16, VCAN, LAYN, SERINC1, TBC1D19, SLC2A10, ZNF606, JCAD, DKK3, SCPEP1, PXK, SFRP1, RNF146, TSPYL5, ANTXR2, RAB9B, DYNC1I2,
LPAR1, FNDC4, LACC1, CYYR1, ARL1, MAPK10, PRKD1, PCDHGB5, RNF144A, TMX4, ZSCAN23, GPR137B, GPR161, ARHGAP24, H2BW2, EEA1, PCDHGA4, PCDHGB4, CDH13, MIMS2, RHOJ, TEK, OLFML3, MAGED4, FEZ1,
FAT3, SMAD9, PCDHGA11, SRPX, TRHDE, CLDN11, MSANTD3-TMEFF1, TMX3, TMSB15A, ITM2B, PCDHGB7, GPRASP3, PLPP4, MMP3, CORO2B, PKIA, PCDHGB3, GRIA3, EHD3, MAGED4B, LRFN5, PDZRN3, LHFPL6, AP1S2, GAS2,
EDA2R, RSPO1, NDN, MAP6, C14orf132, RAB23, RBP1, LCA5, SNX9, TCEAL2, TENM4, LL0XNC01-240C2.1, STON1, TSHZ3, SGCB, PCDHGA3, UBE2Q2, MAGEH1, LRCH2, MICU3, RASSF3, RET, HEPH, MDFIC, SLC40A1,
TMEM132D, UBL3, PCDHGA2, ZNF502, CTSO, BMPR2, PRR16, HPSE2, TCEAL7, ZNF491, CSRNP3, C19orf18, TMEM200A, HS3ST3A1, ZNF627, FAM90A11, WBP1L, TCEAL9, BEX4, ZNF287, ZNF135, KIAA1755, MTCL3, ZNF454, FAP,
SEPTIN2, FAM162B, EPS8, FRZB, IL17RD, SGCD, MLPH, GPRASP2, LRRC66, KCND2, CEP170, CMTM3, PCDHA3, HYDIN2, SRPX2, LRRN4CL, WWTR1, ZNF260, COL14A1, MYO1D, PCDHB5, ATP5PBP5, HFM1, BRINP1, PURG,
CDH20, RCBTB1, METTL24, CDO1, PRKG2, PCDHGA12, KLHL20, EXOC1, ZC2HC1A, CTSK, DPP4, RP11-578F21.10, NR0B1, GPX8, MMP2, NFASC, RP11-798K23.5, LUM, UFM1, SYT1, DCN, GPRASP1, WT1, CCDC178, MOB1B,
PCDHA6, DNAI3, DOK5, ALDH1A1, VAT1L, SLC7A8, TMEFF1, PKIG, CNTNAP3P1, PAMR1, PCDHB3, NIPAL2, ARMCX3, TCF4, MAP1A, HOXD13, NLGN1, CCNG2, PRKAR1A, EOGT, TPST1, MAP9, MEGF10, RASL12, SNCAIP,
GNG8, TMEM35A, SELENOP, LTBP2, PCDHA2, COL24A1, NUDT10, LOC100421166, C1QTNF7, TMEM252, FAM114A1, TCEAL8, PCDHGA7, ACSS3, MARCKS, SERP2, MAP4K5, CMTM6, RND3, GPNMB, CYS1, NAP1L3, PKD2, CEMIP, RGL1,
CLIC4, MAF, SALL1, PTGDR, PRRX1, SPHKAP, C8orf48, ANGPTL2, ZNF577, CPXM1, SPON2, PNMA8B, WNT2, HOXD12, ST6GALNAC3, FMOD, CNRIP1, TMEM150C, MFAP5, SPATA18, GJA1, GNA14, CCDC184, EMILIN1, ALDH1A2,
FGF7, PTN, TCAF1, TWSG1, SNAP91, STX7, MMP14, RP11-517P14.7, RP11-703I16.3, ZEB1, AKAP19, KLHL4, C12orf75, PLXDC2, TMEM184C, ZMYND11, AMOT, PCDHA7, TPT1, CTHRC1, ZNF521, XG, MAGED1, GPC6, SERPINF1,
TBC1D3E, C1S, LRRC17, SCARB2, PTGFR, XRN2, MICOS10-NBL1, DCAF12L2, NRP2, TMEM200B, SIRPA, RXFP1, C1orf21, CYP39A1, IL33, SGIP1, ABCA6, ZNF436, CYBRD1, MGP, MOXD1, SNX30, RBM24, PTGER2, CHMP3
